Organism: Homo sapiens
Source: TransmiR v3, literature

Activated microRNAs (12):
- hsa-mir-182: MCF-7, ChIP, Luciferase reporter assay; PMID 36829181
- hsa-mir-20a: K562;HEK-293T;Jurkat, ChIP; PMID 33293632
- hsa-mir-320a: PMID 24454819
- hsa-mir-143: HEK-293T, ChIP; PMID 37721971
- hsa-mir-451: PMID 21464222
- hsa-mir-19a: K562;HEK-293T;Jurkat, ChIP; PMID 33293632
- hsa-mir-495: PMID 28454357
- hsa-mir-18: K562;HEK-293T;Jurkat, ChIP; PMID 33293632
- hsa-mir-92-1: K562;HEK-293T;Jurkat, ChIP; PMID 33293632
- hsa-mir-17: K562;HEK-293T;Jurkat, ChIP; PMID 33293632
- hsa-mir-19b-1: K562;HEK-293T;Jurkat, ChIP; PMID 33293632
- hsa-mir-709: PMID 21464222

Repressed microRNAs (1):
- hsa-mir-101: Namalwa, ChIP; PMID 34658308

Transcription factor: TCF3 (transcription factor 3)
